Organism: Homo sapiens
Source: Enrichr library Rummagene signatures
Set type: gene sets mined from supplementary tables of open-access papers
Resource: https://rummagene.com/

Labelled down (12):
ACP5, ALDH9A1, ARPC4, CDKN1B, CEBPA, CSDE1, ILK, ITGB1, NDRG1, PTPA, TMEM126A, ZFP36L1

Gene set: PMC7310287-12964 2020 604 MOESM3 ESM.xlsx-FBXL6 And MYCtargets-DANG MYC TARGETS DN
Study: PMC7310287
